negative regulation of T-helper 17 type immune response
Canis lupus familiaris, Gene Ontology annotations

Any process that stops, prevents or reduces the frequency, rate or extent of T-helper 17 type immune response.

Identifier: GO:2000317
Synonyms: negative regulation of Th17 immune response
Parent terms: is a negative regulation of adaptive immune response based on somatic recombination of immune receptors built from immunoglobulin superfamily domains; is a regulation of T-helper 17 type immune response
Regulates: negatively regulates T-helper 17 type immune response
Child terms with annotated genes: negative regulation of T-helper 17 cell differentiation (11)
Aspect: biological process
Evidence codes: IEA electronic annotation

Genes annotated directly (2):
- SMAD7 (SMAD family member 7): involved in, IEA
- IL27RA (interleukin 27 receptor subunit alpha): involved in, IEA

Further genes annotated to more specific terms (10):
ASCL2, CD69, FOXP3, IL2, JAK3, LOXL3, RC3H1, RC3H2, STAT5A, TBX21
